Gene set: MP_INCREASED_CIRCULATING_INTERLEUKIN_6_LEVEL
Species: Mus musculus
Database: MSigDB 2026.2.Mm, Mammalian Phenotype Ontology
Description: increase in the amount in the blood of a cytokine that stimulates the growth and differentiation of B-cells and is also a growth factor for hybridomas and plasmacytomas, and is produced by many different cells including T-cells, monocytes and fibroblasts
Exact source: MP:0008596

Members (104):
Adamdec1, Adar, Adora2b, Arrb2, Ash1l, Atp7b, Bag4, C1qtnf4, C4bp, Cabin1, Cav1, Cebpb, Colgalt2, Crh, Ctsc, Cxcr2, Cyrib, Dusp1, Dusp11, Dusp22, Flt3, Fos, Foxp3, Ifng, Ifngr1,
Il10, Il10ra, Il1r1, Il1r2, Il1rn, Il27ra, Il6st, Ing4, Inpp5d, Irf1, Itgb2, Itln1, Lat2, Ldlr, Lepr, Lif, Lrrc4c, Lsm3, Lyn, Marchf2, Marchf5, Mavs, Mc4r, Mefv, Mep1a,
Mir122, Mir146, N4bp1, Nckap1l, Ncoa3, Nfe2l2, Nlrc3, Nlrp3, Nlrx1, Notch2, Pcsk1, Polg, Pomc, Prf1, Procr, Psmb10, Ptpn6, Rab27a, Ramp1, Rdur, Rhbdd3, Rnf122, Scarb1, Sectm1a, Sh3bp2,
Siglece, Sirt3, Smg1, Smpdl3b, Snrnp40, Sod1, Stk38, Stx11, Tbc1d23, Tbk1, Tfpi2, Thbd, Tlr4, Tlr7, Tmem106a, Tnfaip8, Tnfaip8l2, Trafd1, Trem2, Trim38, Trim8, Trp53, U90926, Ube2s, Unc93b1,
Usp18, Usp49, Wwp2, Zg16
